MINK1 (misshapen like kinase 1)
Homo sapiens, KEA3, PhosphoSitePlus 2021 library

Content: substrates from PhosphoSitePlus

Substrates (1):
SMAD1
